HP_DECREASED_ANTI_CD3_28_INDUCED_T_CELL_PROLIFERATION
Homo sapiens, MSigDB 2026.2.Hs, Human Phenotype Ontology

Decreased anti-CD3/28-induced T-cell proliferation. Abnormal decrease of T cell proliferation in response to anti-CD3/28 stimulation. This is commonly measured through intracellular expression of Ki67, decreasing surface expression of carboxyfluorescein diacetate (CFSE), or 3H-thymidine incorporation. Length of incubation and strength of stimulation may vary between laboratories. []

Exact source: HP:0031382

Members (16):
- MCM10 (minichromosome maintenance 10 replication initiation factor)
- DCLRE1C (DNA cross-link repair 1C)
- RAC2 (Rac family small GTPase 2)
- SLF2 (SMC5/6 complex localization factor 2)
- KNSTRN (kinetochore localized astrin (SPAG5) binding protein)
- TNFRSF9 (TNF receptor superfamily member 9)
- JAK3 (Janus kinase 3)
- IL2RA (interleukin 2 receptor subunit alpha)
- MALT1 (MALT1 paracaspase)
- COPG1 (coat protein complex I subunit gamma 1)
- RAG2 (recombination activating 2)
- PIK3CD (phosphatidylinositol-4,5-bisphosphate 3-kinase catalytic subunit delta)
- STAT1 (signal transducer and activator of transcription 1)
- ZAP70 (zeta chain of T cell receptor associated protein kinase 70)
- RAG1 (recombination activating 1)
- ITPR3 (inositol 1,4,5-trisphosphate receptor type 3)
